Organism: Homo sapiens
Source: Harmonizome dataset Pathway Commons Protein-Protein Interactions
Set type: interacting protein
Association: protein-protein associations from low-throughput or high-throughput protein-protein interaction data
Measurement: association by data aggregation

Genes (51):
- ATXN7L3B (ataxin 7 like 3B)
- KRT31 (keratin 31)
- SUPT7L (SPT7 like, STAGA complex subunit gamma)
- POFUT2 (protein O-fucosyltransferase 2)
- TRRAP (transformation/transcription domain associated protein)
- MRPL44 (mitochondrial ribosomal protein L44)
- ATXN7L2 (ataxin 7 like 2)
- MYC (MYC proto-oncogene, bHLH transcription factor)
- TADA1 (transcriptional adaptor 1)
- TADA3 (transcriptional adaptor 3)
- TAF6L (TATA-box binding protein associated factor 6 like)
- SCFD1 (sec1 family domain containing 1)
- HEXA (hexosaminidase subunit alpha)
- PSME1 (proteasome activator subunit 1)
- DEDD (death effector domain containing)
- SIRT1 (sirtuin 1)
- KLHL23 (kelch like family member 23)
- NRF1 (nuclear respiratory factor 1)
- MRPL10 (mitochondrial ribosomal protein L10)
- TAF5L (TATA-box binding protein associated factor 5 like)
- ENY2 (ENY2 transcription and export complex 2 subunit)
- TADA2A (transcriptional adaptor 2A)
- KRT85 (keratin 85)
- KIF7 (kinesin family member 7)
- SND1 (staphylococcal nuclease and tudor domain containing 1)
- ATXN7 (ataxin 7)
- FUBP1 (far upstream element binding protein 1)
- SGF29 (SAGA complex associated factor 29)
- SUPT3H (SPT3 homolog, SAGA and STAGA complex component)
- H2AC20 (H2A clustered histone 20)
- AASDHPPT (aminoadipate-semialdehyde dehydrogenase-phosphopantetheinyl transferase)
- CNOT1 (CCR4-NOT transcription complex subunit 1)
- TAF9B (TATA-box binding protein associated factor 9b)
- NFATC2 (nuclear factor of activated T cells 2)
- TADA2B (transcriptional adaptor 2B)
- KRT36 (keratin 36)
- TAF10 (TATA-box binding protein associated factor 10)
- H2BC21 (H2B clustered histone 21)
- USP8 (ubiquitin specific peptidase 8)
- STAT3 (signal transducer and activator of transcription 3)
- UBC (ubiquitin C)
- TAF9 (TATA-box binding protein associated factor 9)
- CNOT10 (CCR4-NOT transcription complex subunit 10)
- H3C2 (H3 clustered histone 2)
- SUPT20H (SPT20 homolog, SAGA complex component)
- ATXN7L3 (ataxin 7 like 3)
- KAT2A (lysine acetyltransferase 2A)
- USP27X (ubiquitin specific peptidase 27 X-linked)
- SUMO1 (small ubiquitin like modifier 1)
- H3C15 (H3 clustered histone 15)
- PREPL (prolyl endopeptidase like)

Set: USP22
ubiquitin specific peptidase 22.  (NCBI Entrez Gene Database, 23326)
Link: http://www.ncbi.nlm.nih.gov/gene/23326
